CTBP2 (Homo sapiens): relations recorded in MSigDB transcription factor motif sets

CTBP2 has its expression controlled by CEBPG; CRX; ETV4; KAT2B; MYC; MYCN; PAX4; PITX2; RXRB; SPI1.